Pathway: irinotecan pharmacokinetics pathway
Species: Rattus norvegicus
Database: Rat Genome Database Pathway Ontology annotations
Description: The pathway of processing - absorption, distribution, metabolism or elimination - of irinotecan, a drug used in the treatment of several types of cancer. Genetic variations can result in changes in the availability of the drug.
Identifier: PW:0001225
Parent terms: is a irinotecan drug pathway
Evidence codes: ISO sequence orthology

Genes annotated directly: ISO from SMPDB (23):
Ces2h Abcc1 Slco1b2 Dnajb11 Ces1d Ugt1a1 Hyou1 Hsp90b1 Pdia4 Top1 Sdf2l1 Cyp3a9 Bche Pdia2 Hspa5 Ugt1a9 Cyp3a2 Pdia6 Erp29 Abcb1a Abcg2 Ppib Abcc2
